# HSFC1 (AT3G24520)

Organism: Arabidopsis thaliana
Source: AGRIS AtRegNet

Confirmed direct targets, activated (1):
- GolS1 (galactinol synthase 1)
